Relations of Homo sapiens LSR in MSigDB transcription factor motif sets, through Pathway Commons

LSR has its expression controlled by ELK1; ETS1; ETS2; ETV7; GABPA; GABPB1; GABPB2; IRF1; LEF1; MAZ; MYOD1; NHLH1; TCF3; ZEB1.